Organism: Caenorhabditis elegans
Source: WormEnrichr library Coexpression Predicted GO Biological Process 2018
Set type: genes predicted for the term from their co-expression with genes already linked to it

Genes (200):
feh-1 mef-2 tank-1 twk-7 avr-14 F10G7.10 ncr-1 pac-1 che-3 unc-10 npr-3 plx-2 ckk-1 trk-1 unc-2 syd-2 pde-1 nac-3 dys-1 snt-4 cbp-1 pkc-2 lin-59 cca-1 unc-70
twk-13 nog-1 dop-3 glc-4 pxf-1 mgl-2 twk-43 zoo-1 ubc-17 sma-9 Y67D8C.9 aex-3 scd-2 let-363 sulp-1 clip-1 frm-3 unc-68 sax-7 dlk-1 rbc-1 sad-1 unc-41 mgl-3 F21D12.3
fkh-9 let-765 Y42A5A.1 gar-1 olrn-1 pdfr-1 marc-5 dsh-1 ccb-1 ogt-1 cpna-5 hmr-1 unc-89 jph-1 hecd-1 unc-16 lrk-1 gbb-1 sup-37 spc-1 acy-1 unc-77 unc-104 eat-16 zfp-1
bug-1 tat-2 rga-6 slo-1 fmi-1 camt-1 tag-180 aat-5 kin-36 dop-5 cls-3 unc-36 ced-5 nca-2 unc-103 osm-3 tpa-1 vps-13D pek-1 nhr-31 ptl-1 egl-19 npr-23 pqn-80 sax-2
twk-18 ssl-1 tbc-16 grk-2 gap-1 tom-1 trp-1 ser-5 hif-1 lrp-2 ptb-1 rbr-2 hda-4 daf-2 pkc-1 snx-27 ptp-3 gcy-28 gpcp-1 rpm-1 sma-1 jnk-1 ceh-44 lpd-3 dyc-1
snf-11 vab-10 atg-2 gpa-7 F10E7.9 sem-4 sdc-3 glr-5 unc-44 unc-31 sol-1 egl-10 che-12 C04F12.8 crtc-1 plc-1 unc-79 cdh-4 gar-2 epg-5 let-526 unc-63 mec-2 F46F11.1 spsb-1
trr-1 sel-2 twk-48 abts-1 egl-2 C36E6.2 daf-3 magi-1 nlg-1 gar-3 ten-1 lin-14 M03C11.1 anc-1 osm-1 ckr-2 frm-1 rrf-2 dgk-1 tmc-1 daf-8 rgs-1 acc-4 nsy-1 unc-26
kin-29 unc-17 unc-9 abts-3 cfi-1 snt-1 unc-13 plx-1 ser-3 dep-1 unc-80 syd-1 ncx-4 trp-2 amt-3 unc-82 gcy-34 pezo-1 ist-1 dpy-22 tbc-11 rbf-1 egl-8 hgap-2 qui-1

Set: male genitalia development (GO:0030539)
